Organism: Homo sapiens
Source: Enrichr library ProteomicsDB 2020
Set type: proteins with high abundance in a cell line or tissue by mass spectrometry
Resource: https://www.proteomicsdb.org/

Genes (163):
TCEAL1, SLC30A6, RNF121, SNX14, GSN, BCL7B, YIPF2, VAT1L, ZNF316, RNF13, MELTF, STX16, CBFA2T2, TOMM22, BCOR, REST, WNK4, CA5B, FOXJ3, LATS1, EIF5A, FBXO11, STRA6, AKT3, RPLP1,
COL4A2, PLOD1, CHPT1, CADM4, SMAD3, BANF1, HMGA1, SERBP1, MANSC1, BSCL2, LYST, C1QBP, HDAC8, CDC37, NAB2, GTF2IRD1, FAAP100, PYGB, SLC26A2, EIF4EBP1, MYL6B, ABL2, SLC35F3, ARHGAP39, DYNLT3,
RGL2, MT2A, EVI5, TUSC3, RNF5, LOXL4, PRAF2, SREBF2, LSM5, PRKCSH, NAXE, VPS37B, NFIX, CSPP1, SIK2, MAGEA4, GLS2, TNRC6C, LPCAT2, ALDH1A3, ARG1, KIAA1217, TPCN1, MOCOS, IL13RA2,
AHR, TBX3, STARD13, UBQLN1, MTAP, IFT74, LRRK1, SYNM, TOMM6, CHCHD4, HDGF, TANC2, HPCAL1, UQCRFS1, HSBP1, EXTL2, TTC21B, AMOTL1, S100A1, PLOD3, H1-2, CASZ1, S100B, POLI, SOD3,
GNAS, CRTC1, BTF3L4, PHC2, RPLP2, USP40, HAPLN1, C15orf40, NDEL1, RPL10, CSPG4, CDC42EP3, MAVS, TNRC18, GDPD1, ADAT1, TUBB3, FCER1G, QDPR, MYG1, ERO1B, SPICE1, EPC1, PLXNA2, DHRS3,
DYNLL1, SH3PXD2A, ANXA1, SMUG1, AHDC1, ZNF740, SEC61G, NUCKS1, KDM6A, SOX10, CDK2AP1, AMACR, ANPEP, PHF21A, GSK3B, SPRY4, STOML2, SPATS2L, DERL2, PHF12, POMGNT1, CAPS, FKBP10, INPP5F, ZBTB2,
GEMIN7, LMTK2, TRERF1, BARD1, SENP6, NES, TOMM7, RAI1, ACTG1, FRMD4A, OSBPL10, DDT, LARP6

Gene set: Melanoma A-375 BTO:0002806 4hrs 50cm 300to1650
